Gene list: Infertility
Species: Homo sapiens
Database: Enrichr library DisGeNET
Set type: genes associated with a disease
Resource: https://www.disgenet.org

Genes (72):
- SEPTIN12
- AR (androgen receptor)
- ATM (ATM serine/threonine kinase)
- C3 (complement C3)
- C5 (complement C5)
- C9 (complement C9)
- CCDC39 (coiled-coil domain 39 molecular ruler complex subunit)
- CCDC40 (coiled-coil domain 40 molecular ruler complex subunit)
- CDH23 (cadherin related 23)
- CEP19 (centrosomal protein 19)
- CFAP298 (cilia and flagella associated protein 298)
- CFI (complement factor I)
- CYP17A1 (cytochrome P450 family 17 subfamily A member 1)
- DHH (desert hedgehog signaling molecule)
- DNAAF1 (dynein axonemal assembly factor 1)
- DNAAF3 (dynein axonemal assembly factor 3)
- DNAAF4 (dynein axonemal assembly factor 4)
- DNAAF6 (dynein axonemal assembly factor 6)
- EHMT2 (euchromatic histone lysine methyltransferase 2)
- ESR1 (estrogen receptor 1)
- FSHB (follicle stimulating hormone subunit beta)
- GLI2 (GLI family zinc finger 2)
- GSTM1 (glutathione S-transferase mu 1)
- H6PD (hexose-6-phosphate dehydrogenase/glucose 1-dehydrogenase)
- HERC2 (HECT and RLD domain containing E3 ubiquitin protein ligase 2)
- HESX1 (HESX homeobox 1)
- HJV (hemojuvelin BMP co-receptor)
- HSD17B3 (hydroxysteroid 17-beta dehydrogenase 3)
- IL1A (interleukin 1 alpha)
- IL1R2 (interleukin 1 receptor type 2)
- IL6ST (interleukin 6 cytokine family signal transducer)
- KL (klotho)
- KLHL10 (kelch like family member 10)
- LEP (leptin)
- LEPR (leptin receptor)
- LHX4 (LIM homeobox 4)
- LMNA (lamin A/C)
- MAGEL2 (MAGE family member L2)
- MIF (macrophage migration inhibitory factor)
- MKRN3 (makorin ring finger protein 3)
- MKRN3-AS1 (MKRN3 antisense RNA 1)
- NANOS1 (nanos C2HC-type zinc finger 1)
- NDN (necdin, MAGE family member)
- NLRP5 (NLR family pyrin domain containing 5)
- NPAP1 (nuclear pore associated protein 1)
- NPHP4 (nephrocystin 4)
- OTX2 (orthodenticle homeobox 2)
- PLCZ1 (phospholipase C zeta 1)
- PLIN1 (perilipin 1)
- POU1F1 (POU class 1 homeobox 1)
- PRLR (prolactin receptor)
- PROP1 (PROP paired-like homeobox 1)
- PTGER2 (prostaglandin E receptor 2)
- PWAR1 (Prader Willi/Angelman region RNA 1)
- PWRN1 (Prader-Willi region non-protein coding RNA 1)
- RNF216 (ring finger protein 216)
- RSPH1 (radial spoke head component 1)
- SNHG14 (small nucleolar RNA host gene 14)
- SNORD115-1 (small nucleolar RNA, C/D box 115-1)
- SNORD116-1 (small nucleolar RNA, C/D box 116-1)
- SNRPN (small nuclear ribonucleoprotein polypeptide N)
- SOX3 (SRY-box transcription factor 3)
- SPATA16 (spermatogenesis associated 16)
- SRY (sex determining region Y)
- SUN5 (Sad1 and UNC84 domain containing 5)
- TRO (trophinin)
- TTC19 (tetratricopeptide repeat domain 19)
- USP8 (ubiquitin specific peptidase 8)
- VEGFA (vascular endothelial growth factor A)
- ZMPSTE24 (zinc metallopeptidase STE24)
- ZMYND10 (zinc finger MYND-type containing 10)
- ZP1 (zona pellucida glycoprotein 1)
